variable cell division timing WBPhenotype:0002390
Caenorhabditis elegans, WormEnrichr library RNAi Phenotypes WormBase 2018

Set type: genes associated with a phenotype

Genes (73):
- swsn-3 (HMG box domain-containing protein)
- pole-2 (putative DNA polymerase epsilon subunit 2)
- ddx-23 (putative ATP-dependent RNA helicase DDX23)
- ceh-44 (Homeobox protein cut-like ceh-44)
- F01G4.6 (Phosphate carrier protein, mitochondrial)
- snfc-5 (SWI/SNF Subunit INI1 DNA binding domain-containing protein)
- pcn-1 (Proliferating cell nuclear antigen)
- nol-58 (Nop domain-containing protein)
- nath-10 (RNA cytidine acetyltransferase)
- smo-1 (Small ubiquitin-related modifier)
- znf-622 (C2H2-type domain-containing protein)
- mex-1 (C3H1-type domain-containing protein)
- eif-3.F (Eukaryotic translation initiation factor 3 subunit F)
- sptf-3 (Specificity protein transcription factor 3)
- tads-1 (Replication termination factor 2)
- hlh-2 (Helix-loop-helix protein hlh-2)
- D1054.3 (SGS domain-containing protein)
- F44B9.8 (putative replication factor C subunit 5)
- mrps-9 (Small ribosomal subunit protein uS9m)
- mdt-26 (TFIIS N-terminal domain-containing protein)
- F46H5.4 (C2 DOCK-type domain-containing protein)
- nhr-6 (Nuclear hormone receptor family member nhr-6)
- cbp-2 (histone acetyltransferase)
- timm-17B.1 (putative mitochondrial import inner membrane translocase subunit tim-17B.1)
- emb-5 (Suppressor of Ty 6 homolog)
- imb-3 (Importin N-terminal domain-containing protein)
- rfc-3 (Replication factor C subunit 3)
- F33D11.10 (RNA helicase)
- F58F12.1 (ATP synthase subunit delta, mitochondrial)
- hmp-2 (Armadillo/beta-catenin-like repeat protein;Beta-catenin-like protein hmp-2)
- ints-9 (Beta-Casp domain-containing protein)
- dap-3 (Small ribosomal subunit protein mS29)
- rpn-5 (PCI domain-containing protein)
- ndua-8 (NADH dehydrogenase)
- tbx-33 (Putative T-box protein 33)
- eif-2alpha (Eukaryotic translation initiation factor 2 subunit 1)
- cye-1 (G1/S-specific cyclin-E)
- rps-3 (Small ribosomal subunit protein uS3)
- mex-5 (Zinc finger protein mex-5)
- ndua-13 (NADH dehydrogenase)
- ndub-10 (NADH dehydrogenase)
- eif-2Bepsilon (Translation initiation factor eIF2B subunit epsilon)
- cdk-2 (Cyclin-dependent kinase 2;cyclin-dependent kinase)
- teg-4 (Splicing factor 3B subunit 3)
- eif-2Bbeta (Translation initiation factor eIF2B subunit beta)
- rba-1 (putative histone-binding protein rba-1)
- egl-18 (Putative transcription factor egl-18)
- nol-53 (Ribosome biogenesis protein NOP53)
- abce-1 (ABC transporter, class E)
- C23G10.2 (RutC family protein C23G10.2)
- dhfr-1 (Putative dihydrofolate reductase)
- nfs-1 (cysteine desulfurase)
- D1054.5 (CBS domain-containing protein)
- cdc-73 (Cell division cycle protein 73)
- gsk-3 (Glycogen synthase kinase-3)
- mrpl-9 (Large ribosomal subunit protein bL9m)
- cdc-6 (Cell division control protein)
- K12C11.1 (Peptidase M24 domain-containing protein;Xaa-Pro dipeptidase)
- phb-1 (Mitochondrial prohibitin complex protein 1)
- pop-1 (Protein pop-1)
- arf-5 (ADP-ribosylation factor)
- ykt-6 (synaptobrevin family protein)
- rps-9 (Small ribosomal subunit protein uS4)
- gad-1 (Gastrulation defective protein 1)
- cbp-1 (Protein cbp-1)
- nud-1 (Nuclear migration protein nudC)
- eif-3.E (Eukaryotic translation initiation factor 3 subunit E)
- fib-1 (rRNA 2'-O-methyltransferase fibrillarin)
- ubc-9 (SUMO-conjugating enzyme UBC9)
- skr-2 (Skp1-related protein)
- mdt-30 (Glutamine/asparagine-rich protein mdt-30)
- let-526 (ARID domain-containing protein)
- F53E10.1 (MOSC domain-containing protein)
